SEC31B
Homo sapiens, miEAA, miRTarBase mature

microRNAs (7):
- hsa-miR-188-5p
- hsa-miR-204-5p
- hsa-miR-211-5p
- hsa-miR-4714-3p
- hsa-miR-6729-3p
- hsa-miR-6832-3p
- hsa-miR-6866-3p
